Compound: 4-Chloro-7-methyl isatin
Species: Homo sapiens
Database: DSigDB
Evidence: PubChem bioassay activity

Targets (2):
- OPRD1 (opioid receptor delta 1)
- OPRM1 (opioid receptor mu 1)
